positive regulation of T-helper 1 type immune response (GO:0002827)
Homo sapiens, miEAA, GO Annotations indirect mature

microRNAs (69):
hsa-miR-103b, hsa-miR-10a-5p, hsa-miR-10b-3p, hsa-miR-1199-3p, hsa-miR-1233-5p, hsa-miR-125a-3p, hsa-miR-1281, hsa-miR-130a-3p, hsa-miR-130b-3p, hsa-miR-148a-3p, hsa-miR-148b-3p, hsa-miR-152-3p, hsa-miR-16-5p, hsa-miR-182-5p, hsa-miR-1908-3p, hsa-miR-196a-3p, hsa-miR-1976, hsa-miR-214-5p, hsa-miR-216a-5p, hsa-miR-301a-3p, hsa-miR-301b-3p, hsa-miR-335-5p, hsa-miR-339-5p, hsa-miR-3614-3p, hsa-miR-3666,
hsa-miR-378a-5p, hsa-miR-3934-5p, hsa-miR-4279, hsa-miR-4284, hsa-miR-4295, hsa-miR-4446-5p, hsa-miR-4485-5p, hsa-miR-4510, hsa-miR-4539, hsa-miR-454-3p, hsa-miR-4633-5p, hsa-miR-4680-5p, hsa-miR-4705, hsa-miR-4722-3p, hsa-miR-4755-5p, hsa-miR-4777-3p, hsa-miR-498-5p, hsa-miR-5006-3p, hsa-miR-532-5p, hsa-miR-5571-5p, hsa-miR-6127, hsa-miR-6129, hsa-miR-6130, hsa-miR-6133, hsa-miR-618,
hsa-miR-640, hsa-miR-6511a-3p, hsa-miR-6511b-3p, hsa-miR-6514-3p, hsa-miR-6727-3p, hsa-miR-6736-3p, hsa-miR-6747-3p, hsa-miR-6760-5p, hsa-miR-6778-3p, hsa-miR-6778-5p, hsa-miR-6787-3p, hsa-miR-6790-3p, hsa-miR-6811-3p, hsa-miR-6821-3p, hsa-miR-6853-5p, hsa-miR-6854-5p, hsa-miR-6873-5p, hsa-miR-744-3p, hsa-miR-764
